choline deficiency disease
Danio rerio, Alliance of Genome Resources disease annotations

A nutritional deficiency disease that is characterized by deficiency of choline, which has been associated with development of fatty liver, and possibly has material basis in inadequate intake and exacerbated by a genetic predisposition.

Identifier: DOID:8456
Synonyms: choline deficiencies; choline deficiency
Parent terms: is a Vitamin B Deficiency
Evidence codes: IEA electronic annotation

Associated genes (2):
- dnmt1 (DNA methyltransferase 1): implicated via orthology, IEA based on Dnmt1 (Rno)
- mbd2 (methyl-CpG binding domain protein 2): implicated via orthology, IEA based on Mbd2 (Rno)
